# KM12

Organism: Homo sapiens
Source: Harmonizome dataset Achilles Cell Line Gene Essentiality Profiles
Set type: cell line
Association: gene-cell line associations by sensitivity of cell line to gene knockdown
Measurement: relative cell proliferation

Human colon carcinoma cell line. (BRENDA Tissue and Enzyme Source Ontology, BTO_0003172)

Increased fitness (200):
ACKR5, KCNV1, ZNF566, KYNU, IRX6, COQ3, SLC18A2, CNKSR2, HECW2, DHFR, ANK2, LILRP2, NR2E1, SHC1, OR5AU1, FABP1, CCNA2, ADAMTSL4, ADRB2, PAQR4, GCKR, DHX58, HEMK1, RGS4, LRP12,
WWOX, JMJD1C, RASD2, POT1, HLA-DRB6, PRF1, CHN1, ZNF624, AQP3, COL11A1, H3C8, TMEM234, ZNF436, TMED6, ADAMTS18, SOCS4, CEPT1, CD302, COX10, RAC1, PCDHGB3, SLC39A12, SLC10A2, MMP21, OR8A1,
CLIP1, PCGF6, TRPM6, TMC7, SLC5A11, MOGAT1, COPS8, ZNF382, SSX7, MIB1, HLA-DRB1, USP18, LAMA3, THOC7, BMP2, SENP3-EIF4A1, MGAT1, SPOCK1, OR8G5, PMS2, NR0B2, UHRF2, CNDP2, IRAG2, NDUFA9,
GPR22, CHST10, MUC7, VPS37A, DEGS1, GRSF1, SERPINB8, PITRM1, TBX21, NME4, PTP4A2, GRK7, GBA1, MBD2, ENPP6, DMBT1, ZNF41, BTAF1, CPB1, NOD2, CLNK, RSPRY1, ZNF347, WFDC12, TRPC4,
NOCT, HIVEP1, DHTKD1, IL17RE, PHF11, CD46, ATP5PB, PGK2, HNRNPAB, HMMR, ARHGAP17, HMGCS2, DBN1, RPS6, LPGAT1, NELL1, BTF3L4, PDGFRA, L3MBTL1, ATP2A2, IVNS1ABP, EFHB, TMLHE, PLAG1, APOBEC3H,
GTF2A2, SDR16C5, ZNF747, AP3B1, PIR, SNX1, CNBP, MEST, PEG3, ABO, RPE, BACH2, SLC10A6, CADM3, ACAT2, FOXM1, ZEB2, SOX5, OXCT1, CTRL, NLGN4X, PSAT1, CALM2, TAF4, IL10,
FOSB, FGD1, MKRN1, CAPN12, ATP5F1D, LY75-CD302, ZNF514, ELF1, NSF, NPTN, ZZEF1, HLA-DRB4, SLCO1B7, SIRT3, GPX5, MSH2, MED30, RPL34, L3MBTL2, CD47, OCM, MELK, ANP32E, H2BC13, FGF12,
RRM2, NOP16, FPR3, TRIP11, FOXK1, GATAD2A, RPRD1A, STK17B, ENAM, FAT4, ZNF585A, AGTRAP, OR3A1, PPFIA3, KCNN2, UBE2G1, NR1H2, SDS, ODC1, SEC23A, SENP3, TUSC1, BTF3, SLC39A7, EPHA5

Decreased fitness (260):
TSPO, PIK3R2, P2RX7, CASP6, ST8SIA6, FOXH1, QRFPR, NPC2, PLD6, PURA, PTPN12, CSF2RA, RHBDD3, GRM6, MTREX, NINJ2, GLS, TAS2R9, ZKSCAN1, CDKN1A, SPRYD7, CDK9, RXRB, SLC14A2, CBX7,
ANPEP, SLC35D4, KIF1C, RAB14, FUT6, MTCH2, FBXL19, PCBP1, NPTXR, THBS1, SLC35E4, CCR10, IL17C, ARSA, AASDHPPT, CHRNB1, ST6GALNAC6, EXOSC1, ANAPC16, RPS6KB1, ZNF620, EMP2, ADGRF1, PARP1, WNT2B,
SYT13, SMAD5, ZNF48, ZNF440, ZNF236, LYRM7, CYP2W1, ALG6, CD151, PTAFR, IRF1, PGP, IDH3G, PDE6G, CUL9, STAMBPL1, PGM1, BRAP, HNRNPL, ALAS1, TNFSF14, CYBRD1, FAS, CHRNA3, AK3,
LUZP4, FXN, URI1, HSPA2, FOXD3, GNA13, ACCS, ABCC13, RPP40, HIPK4, TRIM45, ARRB1, ZNF500, IFNAR1, KRTAP23-1, CHDH, OLIG3, NT5C1B-RDH14, EXO1, DDX51, KAT7, PHACTR4, PDE7A, TCF4, SNRPC,
PHAX, ABL2, GBX1, NEDD4, SCAP, LRPPRC, TONSL, LTBR, NMNAT1, HOXA9, KRT12, DLL3, IGSF8, AMY2B, RNF34, BHLHE22, PDE6A, PLA2G3, NR6A1, ITPK1, SERTAD3, RHOT2, PPIH, USP20, GLS2,
ZNF813, RNF40, IK, MCM4, TRAT1, DEPP1, RPA2, DGKQ, ATP2C2, ANXA7, PMPCA, TNFAIP8L2-SCNM1, WNT5A, ZP3, GRIN3A, APOBEC3F, TYROBP, CCNJ, ARHGEF2, MXD3, LIMK2, WFIKKN2, PRKAR2A, RB1, CLPB,
FOXP2, CASK, B4GALNT4, SPIB, ZNF146, CYSLTR1, HOXB6, HRK, PPA1, SLC7A1, HTR6, MPPED1, HDAC7, ARF5, ZNF461, MRM3, NDUFAF1, GSK3A, GPX6, GUSBP4, SLC25A22, PKMYT1, INA, NME1, OR2H1,
PRSS48, PRSS33, GZMH, CWF19L1, DIP2A, YME1L1, PRKDC, CPQ, FFAR3, GOPC, CLK2, C17orf75, PAF1, KRT13, MTFMT, PMPCB, SLC22A13, PPARD, RPL23AP64, CCDC71, SLAMF7, EPM2A, POLD1, SCRT1, MTMR12,
LPAR3, POLD4, GJC1, CCL5, TRPM5, TPM3, ALG10B, MPG, USP2, IFNGR1, SOD1, AIF1L, AMY2A, POMC, RUVBL1, GPN3, IDH3B, HOXA4, UGT2A1, HSD17B14, NT5C2, CWC15, MMP14, HUNK, CXCL6,
KLRC3, PSMB7, CNOT4, PRPF38B, KIF5B, FBH1, PPP6C, CXCR2, MED12, SLC4A8, TRIM62, HNRNPM, SYT7, MDK, WEE1, TMEM130, ZNF688, NR5A1, UBL4B, POLR2H, ZNF107, TNIP1, VARS1, RGS19, PLS3,
ZNF160, DDOST, SRRT, URM1, NUP214, UVRAG, ARL3, HS6ST1, MGAT3, PCSK6
